Gene list: CHORDC1
Species: Homo sapiens
Database: Harmonizome dataset Pathway Commons Protein-Protein Interactions
Description: cysteine and histidine-rich domain (CHORD) containing 1.  (NCBI Entrez Gene Database, 26973)
Link: http://www.ncbi.nlm.nih.gov/gene/26973
Set type: interacting protein
Association: protein-protein associations from low-throughput or high-throughput protein-protein interaction data
Measurement: association by data aggregation

Genes (109):
SYNE2, STIP1, XPO5, PNPLA2, CDK4, TTC4, ILK, TMOD4, NUP98, SACK1H, IKBKG, PPP5C, MCM4, FER, LSM7, PLCE1, KIFBP, CDC37, HNRNPM, AGO1, PDCD2, SMS, STUB1, TAB2, BCCIP,
DNAJB6, BAG2, USP19, TTC9C, TOMM34, PPP2R1A, SMYD3, CDK1, NRF1, RADX, TUBA1A, IKBKB, AGO2, POLR2E, AURKB, MCMBP, DNAJB1, CEP97, TUBA1B, C11orf58, FKBP5, URI1, PAK1, SORD, TCAP,
CNOT6, TEDC1, TFIP11, EGLN1, SNRNP200, TAB1, RAF1, SKP1, SCRIB, CDK9, DYNC1H1, CALD1, ABL2, FKBPL, CDC37L1, SUGT1, ARAF, CACYBP, CCDC117, UBC, GLMN, NUDCD3, CHUK, TARS2, NR3C1,
PRPF8, KYNU, UNC45A, DNAJC7, CSNK1A1, FLII, PYGL, NAP1L1, EFTUD2, XPO1, RPAP3, MYLK2, RAE1, PGD, PPID, ACAD11, HSP90AA1, UPF1, CSE1L, NAGK, CDK11A, RPS7, LRRC40, NUDC, AHSA1,
PRR14L, HSP90AB1, ANKMY2, TCEA1, CTTN, AIP, FKBP4, PTGES3, HSPA8
